Set: ZCRB1
Species: Homo sapiens
Database: Enrichr library BioPlex 2017
Set type: proteins that physically interact with the named protein or belong to its complex
Resource: http://bioplex.hms.harvard.edu/

Genes (55):
- CCDC86 (coiled-coil domain containing 86)
- CTCF (CCCTC-binding factor)
- DDX21 (DExD-box helicase 21)
- DKC1 (dyskerin pseudouridine synthase 1)
- FARS2 (phenylalanyl-tRNA synthetase 2, mitochondrial)
- FGF8 (fibroblast growth factor 8)
- GAR1 (GAR1 ribonucleoprotein)
- GLYR1 (glyoxylate reductase 1 homolog)
- H1-1 (H1.1 linker histone, cluster member)
- H1-4 (H1.4 linker histone, cluster member)
- H1-6 (H1.6 linker histone, cluster member)
- H2AC21 (H2A clustered histone 21)
- KRI1 (KRI1 homolog)
- KRR1 (KRR1 small subunit processome component)
- LARP1 (La ribonucleoprotein 1, translational regulator)
- LARP7 (La ribonucleoprotein 7, transcriptional regulator)
- MACROH2A1 (macroH2A.1 histone)
- MAK16 (MAK16 homolog)
- NIFK (nucleolar protein interacting with the FHA domain of MKI67)
- NOL12 (nucleolar protein 12)
- NOP53 (NOP53 ribosome biogenesis factor)
- NSA2 (NSA2 ribosome biogenesis factor)
- PDCD7 (programmed cell death 7)
- PRR11 (proline rich 11)
- PURA (purine rich element binding protein A)
- RBM19 (RNA binding motif protein 19)
- RNPC3 (RNA binding region (RNP1, RRM) containing 3)
- RPF1 (ribosome production factor 1 homolog)
- RPL19 (ribosomal protein L19)
- RPL26L1 (ribosomal protein L26 like 1)
- RPS2 (ribosomal protein S2)
- RPS27A (ribosomal protein S27a)
- RPS3 (ribosomal protein S3)
- RPS3A (ribosomal protein S3A)
- RPS5 (ribosomal protein S5)
- RPSA (ribosomal protein SA)
- RRS1 (regulator of ribosome synthesis 1)
- SF3B1 (splicing factor 3b subunit 1)
- SF3B2 (splicing factor 3b subunit 2)
- SNRNP35 (small nuclear ribonucleoprotein U11/U12 subunit 35)
- SNRNP48 (small nuclear ribonucleoprotein U11/U12 subunit 48)
- SNRNP70 (small nuclear ribonucleoprotein U1 subunit 70)
- SNRPF (small nuclear ribonucleoprotein polypeptide F)
- STAU2 (staufen double-stranded RNA binding protein 2)
- SURF2 (surfeit 2)
- UPF1 (UPF1 RNA helicase and ATPase)
- UTP23 (UTP23 small subunit processome component)
- YBX1 (Y-box binding protein 1)
- YBX2 (Y-box binding protein 2)
- ZBTB11 (zinc finger and BTB domain containing 11)
- ZC3H8 (zinc finger CCCH-type containing 8)
- ZC3HAV1 (zinc finger CCCH-type containing, antiviral 1)
- ZMAT5 (zinc finger matrin-type 5)
- ZRSR2 (zinc finger CCCH-type, RNA binding motif and serine/arginine rich 2)
- ZRSR2P1 (ZRSR2 pseudogene 1)
